RNA5SP191 (Homo sapiens): relations recorded in curated interaction databases

RNA5SP191 interacts with TRIM25 (BioGRID) [PMID 29117863].